homologous recombination
Bos taurus, Gene Ontology annotations

A DNA recombination process that results in the exchange of an equal amount of genetic material between highly homologous DNA molecules.

Identifier: GO:0035825
Synonyms: interchromosomal DNA recombination; interstrand DNA recombination
Parent terms: is a DNA recombination
Child terms with annotated genes: gene conversion (1); reciprocal homologous recombination (35)
Aspect: biological process
Evidence codes: IEA electronic annotation

Genes annotated directly: involved in, IEA (5):
A0AAA9SSU7, FANCM, G3X834, HDAC10, PRDM9

Further genes annotated to more specific terms (34):
- A0A3Q1LIK2
- ANKLE1 (ankyrin repeat and LEM domain containing 1)
- BRCA2 (BRCA2 DNA repair associated)
- BRIP1 (BRCA1 interacting helicase 1)
- BRME1 (break repair meiotic recombinase recruitment factor 1)
- C10H14orf39 (chromosome 10 C14orf39 homolog)
- C3H1orf146 (chromosome 3 C1orf146 homolog)
- CENPS (centromere protein S)
- CENPX (centromere protein X)
- CNTD1 (cyclin N-terminal domain containing 1)
- DMC1 (DNA meiotic recombinase 1)
- ERCC4 (ERCC excision repair 4, endonuclease catalytic subunit)
- FANCD2 (FA complementation group D2)
- FIGNL1 (fidgetin like 1)
- FIRRM (FIGNL1 interacting regulator of recombination and mitosis)
- HFM1 (helicase for meiosis 1)
- HSF2BP (heat shock transcription factor 2 binding protein)
- MND1 (meiotic nuclear divisions 1)
- MSH5 (mutS homolog 5)
- PSMC3IP (PSMC3 interacting protein)
- RAD51 (RAD51 recombinase)
- RAD51C (RAD51 paralog C)
- RAD51D (RAD51 paralog D)
- RMI1 (RecQ mediated genome instability 1)
- RNF212 (ring finger protein 212)
- RNF212B (ring finger protein 212B)
- SHOC1 (shortage in chiasmata 1)
- SPO11 (SPO11 initiator of meiotic double strand breaks)
- SYCE3 (synaptonemal complex central element protein 3)
- TEX11 (testis expressed 11)
- TOP2A (DNA topoisomerase II alpha)
- TRIP13 (thyroid hormone receptor interactor 13)
- UCHL3 (ubiquitin C-terminal hydrolase L3)
- ZCWPW1 (zinc finger CW-type and PWWP domain containing 1)
